H2R.pppp
Caenorhabditis elegans, Alliance of Genome Resources curated wild-type expression

Postembryonic seam hypodermal cells, make alae; of pedigree H2R.pppp

Identifier: WBbt:0004770
Parent terms: is a se seam cell

Genes expressed here (1):
- lon-3 (Cuticle collagen lon-3): (Nematoda Life Stage, in situ reporter) PMID:12019225
